microRNA set: GO0007606 sensory perception of chemical stimulus
Species: Homo sapiens
Database: miEAA, miRWalk GO mature

microRNAs (11):
hsa-miR-17-5p, hsa-miR-335-5p, hsa-miR-324-3p, hsa-let-7b-5p, hsa-miR-155-5p, hsa-miR-615-3p, hsa-miR-26b-5p, hsa-miR-18a-3p, hsa-miR-331-3p, hsa-miR-320b, hsa-miR-320a-3p
